Gene list: TG(20:3(5Z,8Z,11Z)/20:4(5Z,8Z,11Z,14Z)/24:1(15Z))
Species: Homo sapiens
Database: Harmonizome dataset HMDB Metabolites of Enzymes
Link: http://www.hmdb.ca/metabolites/HMDB51213
Set type: metabolite
Association: protein-metabolite associations by manual literature curation
Measurement: association by literature curation

Genes (34):
MOGAT3 PLB1 CPT1B MGLL PNLIPRP1 CPT1A MOGAT1 LIPE PNPLA4 LIPG LIPA APOE DGAT1 MOGAT2 CD36 APOB CES1 CPT2 APOA4 DGAT2 PNLIP CEL APOA1 MTTP APOA5
APOC3 LIPF PNPLA3 SLC27A1 PNLIPRP2 CETP P4HB LIPC LPL
